Phenotype: Embryo developmental arrest
Species: Homo sapiens
Database: Human Phenotype Ontology gene annotations
Description: A failure of an embryo to progress through the early stages of preimplantation development (typically from fertilization, i.e., 1-cell zygote, to blastocyst on day 5-6), and is used clinically when embryos fail to reach transferable stages in assisted reproductive technologies (ARTs) such in vitro fertilization (IVF). Arrested embryo development is characterized by downregulation of metabolic activity and cessation of cell division. In order for an embryo to be characterized as non-viable, i.e., arrested, it should present with a lack of cleaving activity and fail to show a sign of mitotic cellular division for at least 24 hours. One can observe failure of a zygote to cleave, cleavage stage arrest either on day 2 or day 3 when the embryo is expected to be between the 2 and 8-cell stage, failure to compact to morula, or failure to form a blastocyst.
Identifier: HP:0020003
Parent terms: is a Abnormal preimplantation embryonic development

Genes with this phenotype in their diseases (2):
- NLRP7 (NLR family pyrin domain containing 7): oocyte/zygote/embryo maturation arrest 25 (OMIM:621471, 4/4)
- TUBA1C (tubulin alpha 1c): oocyte/zygote/embryo maturation arrest 24 (OMIM:621232, 2/2)
